# gastrinoma

Organism: Drosophila melanogaster
Source: Alliance of Genome Resources disease annotations
Evidence codes: IEA electronic annotation

A neuroendocrine tumor that results in an overproduction of gastric acid.

Associated genes (7):
- agt (O-6-alkylguanine-DNA alkyltransferase): implicated via orthology, IEA based on MGMT (Hsa)
- Mnn1 (Menin 1): implicated via orthology, IEA based on MEN1 (Hsa)
- CG7882 (uncharacterized protein): marker via orthology, IEA based on SLC2A2 (Hsa)
- sut3 (sugar transporter 3): marker via orthology, IEA based on SLC2A2 (Hsa)
- sut1 (sugar transporter 1): marker via orthology, IEA based on SLC2A2 (Hsa)
- InR (Insulin-like receptor): marker via orthology, IEA based on IGF1R (Hsa)
- sut2 (sugar transporter 2): marker via orthology, IEA based on SLC2A2 (Hsa)

Identifier: DOID:5577
Synonyms: gastrin cell tumour; Gastrinomas; Gastrin Producing Tumor; Gastrin-Producing Tumors; gastrin secreting tumor; malignant gastrinoma
Parent terms: is a neuroendocrine tumor; is a pancreatic endocrine carcinoma
Child terms with annotated genes: duodenal gastrinoma (1)
